# MP_ABNORMAL_JUXTAGLOMERULAR_APPARATUS_MORPHOLOGY

Organism: Mus musculus
Source: MSigDB 2026.2.Mm, Mammalian Phenotype Ontology

any structural anomaly of the complex of modified smooth muscle cells consisting of juxtaglomerular cells, extraglomerular mesangium lacis cells, the macula densa of the distal convoluted tubule, and granular epithelial peripolar cells; these cells are found in the walls of afferent and efferent glomerular arterioles

Members (8):
Wt1, Umod, Clcnkb, Bdkrb2, Agt, Ren1, Agtr1a, Nr3c2

Exact source: MP:0002829
